# LINC01980

Organism: Homo sapiens
Source: Enrichr library lncHUB lncRNA Co-Expression
Set type: genes whose expression correlates most with the named gene across public RNA-seq samples
Resource: https://amp.pharm.mssm.edu/lnchub/

Genes (100):
- CCDC137 (coiled-coil domain containing 137)
- CKS1B (CDC28 protein kinase regulatory subunit 1B)
- ABT1 (activator of basal transcription 1)
- TROAP (trophinin associated protein)
- REEP4 (receptor accessory protein 4)
- SKP2 (S-phase kinase associated protein 2)
- DGUOK (deoxyguanosine kinase)
- CLMB (calcimembrin)
- ADAMTS20 (ADAM metallopeptidase with thrombospondin type 1 motif 20)
- CSAG2 (CSAG family member 2)
- CAPNS2 (calpain small subunit 2)
- RSRC1 (arginine and serine rich coiled-coil 1)
- TMEM41A (transmembrane protein 41A)
- NTF4 (neurotrophin 4)
- OR52L1 (olfactory receptor family 52 subfamily L member 1)
- RANBP1 (RAN binding protein 1)
- RUMY4 (RUMY family member 4)
- RUMY2 (RUMY family member 2)
- XCL1 (X-C motif chemokine ligand 1)
- GRHL3 (grainyhead like transcription factor 3)
- KRT5 (keratin 5)
- H2BW1 (H2B.W histone 1)
- NXT1 (nuclear transport factor 2 like export factor 1)
- TDG (thymine DNA glycosylase)
- PARL (presenilin associated rhomboid like)
- SNRPA1 (small nuclear ribonucleoprotein polypeptide A')
- GJB5 (gap junction protein beta 5)
- PDCD10 (programmed cell death 10)
- NECTIN1 (nectin cell adhesion molecule 1)
- LSG1 (large 60S subunit nuclear export GTPase 1)
- ALG1L1P (ALG1 like 1, pseudogene)
- HROB (homologous recombination factor with OB-fold)
- MAGEA9 (MAGE family member A9)
- WNT7B (Wnt family member 7B)
- SLC2A1 (solute carrier family 2 member 1)
- TPRKB (TP53RK binding protein)
- ARHGAP23 (Rho GTPase activating protein 23)
- GPR87 (G protein-coupled receptor 87)
- CSAG3 (CSAG family member 3)
- C12orf56 (chromosome 12 open reading frame 56)
- RNF7 (ring finger protein 7)
- ADAM17 (ADAM metallopeptidase domain 17)
- UMPS (uridine monophosphate synthetase)
- WDR53 (WD repeat domain 53)
- COA6 (cytochrome c oxidase assembly factor 6)
- TMEM69 (transmembrane protein 69)
- NECTIN4 (nectin cell adhesion molecule 4)
- PARD6G (par-6 family cell polarity regulator gamma)
- UBALD2 (UBA like domain containing 2)
- KCMF1 (potassium channel modulatory factor 1)
- SLCO6A1 (solute carrier organic anion transporter family member 6A1)
- BRIX1 (biogenesis of ribosomes BRX1)
- ALG3 (ALG3 alpha-1,3- mannosyltransferase)
- ANKRD65 (ankyrin repeat domain 65)
- DDIAS (DNA damage induced apoptosis suppressor)
- XXYLT1 (xyloside xylosyltransferase 1)
- IAH1 (isoamyl acetate hydrolyzing esterase 1 (putative))
- SF3B6 (splicing factor 3b subunit 6)
- LRRC69 (leucine rich repeat containing 69)
- MRPL47 (mitochondrial ribosomal protein L47)
- CHEK2 (checkpoint kinase 2)
- CDCA3 (cell division cycle associated 3)
- PERP (p53 apoptosis effector related to PMP22)
- TP63 (tumor protein p63)
- FANCE (FA complementation group E)
- DUSP11 (dual specificity phosphatase 11)
- SEM1 (SEM1 26S proteasome subunit)
- ACTL6A (actin like 6A)
- GJB7 (gap junction protein beta 7)
- SDC1 (syndecan 1)
- SNRPB (small nuclear ribonucleoprotein polypeptides B and B1)
- NCBP2AS2 (NCBP2 antisense 2 (head to head))
- STMP1 (short transmembrane mitochondrial protein 1)
- FBXO27 (F-box protein 27)
- MEMO1 (mediator of cell motility 1)
- POLR2H (RNA polymerase II, I and III subunit H)
- GLRX3 (glutaredoxin 3)
- TGIF2-RAB5IF (TGIF2-RAB5IF readthrough)
- MRPS12 (mitochondrial ribosomal protein S12)
- PEDS1 (plasmanylethanolamine desaturase 1)
- TMEM40 (transmembrane protein 40)
- CBY2 (chibby family member 2)
- RUMY3 (RUMY family member 3)
- H2BW2 (H2B.W histone 2)
- CDC45 (cell division cycle 45)
- HAS3 (hyaluronan synthase 3)
- CNGB3 (cyclic nucleotide gated channel subunit beta 3)
- RFC4 (replication factor C subunit 4)
- PNO1 (partner of NOB1 homolog)
- MAGEA9B (MAGE family member A9B)
- IRF6 (interferon regulatory factor 6)
- DEFB126 (defensin beta 126)
- DPY30 (dpy-30 histone methyltransferase complex regulatory subunit)
- BIRC5 (baculoviral IAP repeat containing 5)
- TIMMDC1 (translocase of inner mitochondrial membrane domain containing 1)
- MIX23 (mitochondrial matrix import factor 23)
- TRIM29 (tripartite motif containing 29)
- POU6F2 (POU class 6 homeobox 2)
- BCL2L12 (BCL2 like 12)
- COX7B2 (cytochrome c oxidase subunit 7B2)
